Disease: parathyroid gland disease
Species: Xenopus tropicalis
Database: Alliance of Genome Resources disease annotations
Description: An endocrine system disease that is located in the parathyroid gland.
Identifier: DOID:11201
Synonyms: disease of parathyroid glands; Parathyroid Disease; parathyroid diseases; Parathyroid Disorder; parathyroid disorders
Parent terms: is a endocrine system disease
Child terms with annotated genes: hypoparathyroidism (43); hyperparathyroidism (19); Parathyroid Neoplasms (1)
Evidence codes: IEA electronic annotation

Associated genes (2):
- vdr (vitamin D receptor): implicated via orthology, IEA based on VDR (Hsa)
- LOC116408818 (parathyroid hormone 4-like): marker via orthology, IEA based on PTH (Hsa)

Further genes annotated to more specific terms (57):
chrd, prodh, vegfa, fgf8, vegfb, myc, trmt2a, abcg2, kat6a, kl, tgfbr2, trappc10, hoxa3, casr, cdc45, cat1, ednra, trmt2b, ptger2, trpv6, pi4ka, txnrd2, znf366, arvcf, aldh1a2,
ccnd1, prickle1, plxnd1, gata3, pin1, mrpl15, tnfrsf11b, slc25a1, ufd1, mrpl40, ess2, foxn1, snap29, tango2, dock1, dvl1, hira, dicer1, med15, tbx1, dgcr8, ndst1, ptgs2, men1, trpv5,
tbce, crkl, mapk1, eng, cdc73, gcm2, LOC116412277
